# AVADOMIDE

Organism: Homo sapiens
Source: Probes & Drugs

Targets (9):
- CCL3 (C-C motif chemokine ligand 3): biochemical pActivity 6.52
- CRBN (cereblon): binding agent, modulator; biochemical pActivity 7.27
- CSF2 (colony stimulating factor 2): biochemical pActivity 6.02
- DDB1 (damage specific DNA binding protein 1): biochemical pActivity 5.83
- IKZF3 (IKAROS family zinc finger 3): cellular pActivity 7.7
- IL1B (interleukin 1 beta): biochemical pActivity 7.27; cellular pActivity 7.27
- IL6 (interleukin 6): biochemical pActivity 7.22
- MDC1 (mediator of DNA damage checkpoint 1): biochemical pActivity 7.21
- TNF (tumor necrosis factor): biochemical pActivity 7.47; cellular pActivity 7.47
